Organism: Homo sapiens
Source: Harmonizome dataset GeneRIF Biological Term Annotations
Set type: biological term
Association: gene-biological term associations from literature-supported statements describing functions of genes
Measurement: association by literature curation

Genes (17):
- ABCC8 (ATP binding cassette subfamily C member 8)
- AKT1 (AKT serine/threonine kinase 1)
- CALCA (calcitonin related polypeptide alpha)
- DPP4 (dipeptidyl peptidase 4)
- GCG (glucagon)
- GIP (gastric inhibitory polypeptide)
- GIPR (gastric inhibitory polypeptide receptor)
- GNAS (GNAS complex locus)
- INS (insulin)
- LPL (lipoprotein lipase)
- PAX6 (paired box 6)
- PDX1 (pancreatic and duodenal homeobox 1)
- PIK3CG (phosphatidylinositol-4,5-bisphosphate 3-kinase catalytic subunit gamma)
- SELENOT (selenoprotein T)
- SLCO1B3 (solute carrier organic anion transporter family member 1B3)
- STK11 (serine/threonine kinase 11)
- TCF7L2 (transcription factor 7 like 2)

Gene list: insulinotropic
